Lhx9
Mus musculus, miEAA, miRTarBase mature

microRNAs (4):
- mmu-miR-412-3p
- mmu-miR-3470b
- mmu-miR-692
- mmu-miR-1983
